Organism: Xenopus laevis
Source: Gene Ontology annotations
Aspect: molecular function
Evidence codes: IEA electronic annotation

Genes annotated directly (1):
- dmgdh.L: enables, IEA

GO term: dimethylglycine dehydrogenase activity
Catalysis of the reaction: N,N-dimethylglycine + electron-transfer flavoprotein + H2O = sarcosine + formaldehyde + reduced electron-transfer flavoprotein.
Identifier: GO:0047865
Parent terms: is a oxidoreductase activity, acting on the CH-NH group of donors, flavin as acceptor
